titin-telethonin complex
Gallus gallus, Gene Ontology annotations

A protein complex formed between the N-terminus of the giant sarcomeric filament protein titin and the Z-disk ligand, telethonin. The complex is part of the Z-disk of the skeletal and cardiac sarcomere. Telethonin binding to titin might be essential for the initial assembly, stabilization and functional integrity of the titin filament, and hence important for muscle contraction relaxation in mature myofibrils.

Identifier: GO:1990733
Parent terms: is a protein-containing complex; part of Z disc
Aspect: cellular component
Evidence codes: IEA electronic annotation

Genes annotated directly (2):
- A0A8V0ZUU8: part of, IEA
- TCAP (titin-cap): part of, IEA
